Organism: Homo sapiens
Source: CellMarker 2.0
Tissue: Embryonic stem cell
Condition: normal

Marker genes (1):
- Carboxypeptidase M: experiment (PMID 25241738)

Cell type: Alveolar epithelial progenitor cell, Embryonic stem cell
Papers: Generation of alveolar epithelial spheroids via isolated progenitor cells from human pluripotent stem cells. Stem cell reports 2014 (PMID 25241738)
